Organism: Homo sapiens
Source: miEAA, miRTarBase mature

microRNAs (1):
- hsa-miR-8485

microRNA set: DTNA
